Organism: Homo sapiens
Source: Enrichr library BioPlex 2017
Set type: proteins that physically interact with the named protein or belong to its complex
Resource: http://bioplex.hms.harvard.edu/

Genes (16):
- NOP53 (NOP53 ribosome biogenesis factor)
- AURKA (aurora kinase A)
- MIS18A (MIS18 kinetochore protein A)
- ARRDC1 (arrestin domain containing 1)
- TRAF1 (TNF receptor associated factor 1)
- BLVRA (biliverdin reductase A)
- ZNF414 (zinc finger protein 414)
- HACL2 (2-hydroxyacyl-CoA lyase 2)
- VAPB (VAMP associated protein B and C)
- NUP58 (nucleoporin 58)
- ZFPL1 (zinc finger protein like 1)
- TMED2 (transmembrane p24 trafficking protein 2)
- SLC2A5 (solute carrier family 2 member 5)
- VAPA (VAMP associated protein A)
- AZU1 (azurocidin 1)
- JPH4 (junctophilin 4)

Set: OSBPL6
